Organism: Mus musculus
Source: miEAA, NPInter mature

microRNAs (6):
- mmu-miR-29c-3p
- mmu-miR-29b-3p
- mmu-miR-491-5p
- mmu-miR-7003-5p
- mmu-miR-365-3p
- mmu-miR-338-3p

microRNA set: NONMMUG034139
